Organism: Homo sapiens
Source: Harmonizome dataset GO Biological Process Annotations 2015
Set type: biological process

Genes (7):
COL5A1 COL5A2 DKK1 FZD7 MESP1 SFRP2 SOX17

Gene list: negative regulation of gastrulation
Any process that stops, prevents or reduces the frequency, rate or extent of gastrulation. (Gene Ontology, GO_2000542)
Link: http://amigo.geneontology.org/amigo/term/GO:2000542
